# inviable after spore germination, without cell division, swollen binucleate cell with central constriction

Organism: Schizosaccharomyces pombe
Source: PomBase single-locus phenotype annotations

A phenotype in which a spore germinates to produce an inviable cell that does not divide, contains two nuclei, has a larger diameter and volume than normal, and has an abnormal shape featuring a constriction at the center of the cell, corresponding to the cell division site. In some such cells, the diameter at the ends is much greater than in wild-type cells.

Genes whose perturbation gives this phenotype (3):
- cdc8 (tropomyosin): cdc8delta (deletion, microscopy) PMID:23697806
- cdc16 (two-component GAP Cdc16): cdc16::ura4+ (disruption, Not assayed or wild type, microscopy) PMID:8334988
- cdc3 (profilin): cdc3delta (deletion, microscopy) PMID:23697806

Identifier: FYPO:0002987
Synonyms: inviable after spore germination, binucleate without cell division, swollen cell with central constriction; inviable after spore germination, undivided swollen binucleate cell with central constriction; inviable after spore germination, without cell division, swollen binucleate cell with constricted region at cell division site; inviable following spore germination, without cell division, swollen binucleate cell with central constriction; inviable germinated spore, without cell division, swollen binucleate cell with central constriction; lethal after spore germination, without cell division, swollen binucleate cell with central constriction
Parent terms: is a inviable after spore germination, without cell division; is a inviable vegetative cell with abnormal cell morphology; is a inviable swollen vegetative cell with abnormal cell shape; is a swollen multinucleate vegetative cell
